# endoplasmic reticulum to Golgi vesicle-mediated transport (GO:0006888)

Organism: Homo sapiens
Source: miEAA, GO Annotations indirect mature

microRNAs (1412):
hsa-miR-1297, hsa-miR-361-5p, hsa-miR-6808-3p, hsa-miR-371a-3p, hsa-miR-6864-3p, hsa-miR-8079, hsa-miR-2392, hsa-miR-188-3p, hsa-miR-8054, hsa-miR-3927-5p, hsa-miR-4692, hsa-miR-5003-3p, hsa-miR-4457, hsa-miR-487a-5p, hsa-miR-6839-3p, hsa-miR-4648, hsa-miR-6755-5p, hsa-miR-6716-5p, hsa-miR-4699-3p, hsa-miR-16-2-3p, hsa-miR-4762-3p, hsa-miR-367-5p, hsa-miR-1236-5p, hsa-miR-3974, hsa-miR-4769-5p,
hsa-miR-5571-3p, hsa-miR-4469, hsa-miR-4269, hsa-miR-654-5p, hsa-miR-200c-5p, hsa-miR-6829-5p, hsa-miR-148a-5p, hsa-miR-4257, hsa-miR-3194-3p, hsa-miR-1244, hsa-miR-138-1-3p, hsa-miR-676-5p, hsa-miR-140-3p, hsa-miR-513a-3p, hsa-miR-1225-3p, hsa-miR-1304-3p, hsa-miR-544b, hsa-miR-296-3p, hsa-miR-6815-5p, hsa-miR-1825, hsa-miR-6778-3p, hsa-miR-3934-5p, hsa-miR-6796-5p, hsa-miR-4786-5p, hsa-miR-5696,
hsa-miR-4795-3p, hsa-miR-7111-5p, hsa-miR-4328, hsa-miR-590-3p, hsa-miR-300, hsa-miR-2682-5p, hsa-miR-31-5p, hsa-miR-659-3p, hsa-miR-195-3p, hsa-miR-4756-5p, hsa-miR-302a-3p, hsa-miR-6751-5p, hsa-miR-1293, hsa-let-7a-3p, hsa-miR-3689a-3p, hsa-miR-519a-3p, hsa-miR-485-3p, hsa-miR-10b-3p, hsa-miR-7854-3p, hsa-miR-7158-3p, hsa-miR-4435, hsa-miR-3128, hsa-let-7d-5p, hsa-miR-6802-5p, hsa-miR-7973,
hsa-miR-34c-5p, hsa-miR-342-5p, hsa-miR-302c-3p, hsa-miR-339-5p, hsa-miR-6750-5p, hsa-miR-4534, hsa-miR-663a, hsa-miR-548o-3p, hsa-miR-328-5p, hsa-miR-6130, hsa-miR-6878-3p, hsa-miR-4725-3p, hsa-miR-4748, hsa-miR-128-2-5p, hsa-miR-132-3p, hsa-miR-6720-5p, hsa-miR-206, hsa-miR-6845-5p, hsa-miR-3622a-3p, hsa-miR-6516-5p, hsa-miR-144-3p, hsa-miR-608, hsa-miR-217-5p, hsa-miR-1252-3p, hsa-miR-4653-3p,
hsa-miR-4717-5p, hsa-miR-873-3p, hsa-miR-5704, hsa-miR-3944-5p, hsa-miR-3672, hsa-miR-4651, hsa-miR-520f-5p, hsa-miR-371a-5p, hsa-miR-26a-5p, hsa-miR-4308, hsa-miR-1908-5p, hsa-miR-15b-5p, hsa-miR-4727-3p, hsa-miR-421, hsa-miR-373-3p, hsa-miR-6747-3p, hsa-miR-7515, hsa-miR-150-3p, hsa-miR-4668-5p, hsa-miR-1183, hsa-miR-4267, hsa-miR-4463, hsa-miR-6511a-5p, hsa-miR-1281, hsa-miR-4291,
hsa-miR-103a-3p, hsa-miR-7160-5p, hsa-miR-6507-5p, hsa-miR-362-3p, hsa-miR-6797-5p, hsa-miR-5694, hsa-miR-5582-3p, hsa-miR-4517, hsa-miR-4518, hsa-miR-5693, hsa-miR-6889-3p, hsa-miR-2054, hsa-miR-4510, hsa-miR-216a-3p, hsa-miR-588, hsa-miR-548u, hsa-miR-3125, hsa-miR-4252, hsa-miR-335-5p, hsa-miR-4693-3p, hsa-miR-6727-3p, hsa-miR-376c-3p, hsa-miR-6840-5p, hsa-miR-6812-5p, hsa-miR-3667-3p,
hsa-miR-665, hsa-miR-30c-2-3p, hsa-miR-548ad-3p, hsa-miR-3191-3p, hsa-miR-6728-5p, hsa-miR-101-3p, hsa-miR-4691-3p, hsa-miR-6854-5p, hsa-miR-135a-3p, hsa-miR-502-5p, hsa-miR-200a-3p, hsa-miR-346, hsa-miR-6766-5p, hsa-miR-21-5p, hsa-miR-4728-5p, hsa-miR-127-3p, hsa-miR-4634, hsa-miR-1285-3p, hsa-miR-6762-5p, hsa-miR-708-3p, hsa-miR-1206, hsa-miR-4322, hsa-miR-491-5p, hsa-miR-6835-5p, hsa-miR-6131,
hsa-miR-3158-5p, hsa-miR-1827, hsa-miR-891a-3p, hsa-miR-338-5p, hsa-miR-6769b-3p, hsa-miR-215-5p, hsa-miR-6742-3p, hsa-miR-6762-3p, hsa-miR-6805-5p, hsa-miR-374a-5p, hsa-miR-6758-5p, hsa-miR-611, hsa-miR-101-5p, hsa-miR-7153-3p, hsa-miR-4710, hsa-miR-7853-5p, hsa-miR-3182, hsa-miR-4425, hsa-miR-5089-5p, hsa-miR-182-5p, hsa-miR-3650, hsa-miR-3150a-3p, hsa-miR-4769-3p, hsa-miR-3928-3p, hsa-miR-6853-3p,
hsa-miR-196a-3p, hsa-miR-4455, hsa-miR-6827-3p, hsa-miR-5088-5p, hsa-miR-3190-3p, hsa-miR-6883-5p, hsa-miR-4731-5p, hsa-miR-4536-5p, hsa-miR-130b-5p, hsa-miR-4744, hsa-miR-610, hsa-miR-106a-5p, hsa-miR-301a-3p, hsa-miR-6821-3p, hsa-miR-4764-5p, hsa-miR-17-3p, hsa-miR-8069, hsa-miR-3651, hsa-miR-4763-3p, hsa-miR-6807-5p, hsa-miR-18a-3p, hsa-miR-7703, hsa-miR-6731-5p, hsa-miR-7975, hsa-miR-432-5p,
hsa-miR-4284, hsa-miR-4638-5p, hsa-miR-7845-5p, hsa-miR-6858-3p, hsa-miR-4268, hsa-miR-9-3p, hsa-miR-4793-3p, hsa-miR-4443, hsa-miR-498-5p, hsa-miR-5581-5p, hsa-miR-890, hsa-miR-495-3p, hsa-miR-4682, hsa-miR-153-3p, hsa-miR-6771-3p, hsa-miR-6515-3p, hsa-miR-199a-3p, hsa-miR-3163, hsa-miR-6884-3p, hsa-let-7f-5p, hsa-miR-548j-3p, hsa-miR-4802-5p, hsa-miR-6878-5p, hsa-miR-22-3p, hsa-miR-4691-5p,
hsa-miR-1976, hsa-miR-770-5p, hsa-miR-4721, hsa-miR-6763-5p, hsa-miR-6784-3p, hsa-miR-27b-5p, hsa-miR-542-3p, hsa-miR-100-5p, hsa-miR-5587-3p, hsa-miR-4315, hsa-miR-6077, hsa-miR-6869-5p, hsa-miR-4306, hsa-miR-5001-3p, hsa-miR-8052, hsa-miR-6499-3p, hsa-miR-6876-5p, hsa-miR-4312, hsa-miR-4422, hsa-miR-512-5p, hsa-miR-4450, hsa-miR-6718-5p, hsa-miR-5187-5p, hsa-miR-6805-3p, hsa-miR-431-5p,
hsa-miR-200b-3p, hsa-miR-660-5p, hsa-miR-6873-5p, hsa-miR-500a-5p, hsa-miR-3619-5p, hsa-miR-664a-3p, hsa-miR-3620-3p, hsa-miR-449b-5p, hsa-miR-92a-1-5p, hsa-miR-6510-3p, hsa-miR-1909-5p, hsa-miR-365b-5p, hsa-miR-5087, hsa-miR-141-5p, hsa-miR-892c-3p, hsa-miR-367-3p, hsa-miR-6772-5p, hsa-miR-154-5p, hsa-miR-4695-3p, hsa-miR-3165, hsa-miR-3170, hsa-miR-3159, hsa-miR-6773-5p, hsa-miR-6499-5p, hsa-miR-1321,
hsa-miR-3177-5p, hsa-miR-1233-5p, hsa-miR-202-3p, hsa-miR-181d-5p, hsa-miR-4645-5p, hsa-miR-181b-5p, hsa-miR-455-3p, hsa-miR-6753-5p, hsa-miR-4485-5p, hsa-miR-7113-5p, hsa-miR-4783-3p, hsa-miR-4441, hsa-miR-20b-5p, hsa-miR-892c-5p, hsa-miR-324-3p, hsa-miR-4755-5p, hsa-miR-449c-5p, hsa-miR-7850-5p, hsa-miR-6742-5p, hsa-miR-6783-3p, hsa-miR-3663-5p, hsa-miR-2681-3p, hsa-miR-6756-5p, hsa-miR-149-3p, hsa-miR-124-3p,
hsa-miR-3692-3p, hsa-miR-7110-3p, hsa-miR-4483, hsa-miR-4279, hsa-miR-3622b-3p, hsa-miR-4786-3p, hsa-miR-302e, hsa-miR-4677-5p, hsa-miR-548t-5p, hsa-miR-4650-3p, hsa-miR-3199, hsa-miR-449a, hsa-miR-6780b-3p, hsa-miR-548ah-5p, hsa-miR-1193, hsa-miR-6818-5p, hsa-miR-4486, hsa-miR-542-5p, hsa-miR-6814-5p, hsa-miR-4499, hsa-miR-2053, hsa-miR-8070, hsa-miR-539-3p, hsa-miR-4753-3p, hsa-miR-15b-3p,
hsa-miR-561-3p, hsa-miR-140-5p, hsa-miR-518f-3p, hsa-miR-532-3p, hsa-miR-100-3p, hsa-miR-27a-3p, hsa-miR-6501-3p, hsa-miR-582-5p, hsa-miR-302c-5p, hsa-miR-6780b-5p, hsa-miR-6735-3p, hsa-miR-874-5p, hsa-miR-4780, hsa-miR-8078, hsa-miR-4446-5p, hsa-miR-1184, hsa-miR-363-3p, hsa-miR-942-3p, hsa-miR-922, hsa-miR-1910-3p, hsa-miR-510-5p, hsa-miR-6772-3p, hsa-miR-1295b-3p, hsa-miR-513c-5p, hsa-miR-655-5p,
hsa-miR-3187-5p, hsa-miR-6868-5p, hsa-miR-3679-5p, hsa-miR-5688, hsa-miR-4716-3p, hsa-miR-302d-3p, hsa-miR-939-5p, hsa-miR-873-5p, hsa-miR-210-5p, hsa-miR-216a-5p, hsa-miR-3681-3p, hsa-miR-6721-5p, hsa-miR-4313, hsa-miR-3185, hsa-miR-483-5p, hsa-miR-6892-3p, hsa-miR-656-3p, hsa-miR-1237-3p, hsa-miR-4672, hsa-miR-532-5p, hsa-miR-3190-5p, hsa-miR-6739-5p, hsa-miR-6833-3p, hsa-miR-3928-5p, hsa-miR-4768-5p,
hsa-miR-3913-5p, hsa-miR-376a-5p, hsa-miR-6823-5p, hsa-miR-653-3p, hsa-miR-6787-5p, hsa-miR-4636, hsa-miR-629-5p, hsa-miR-30d-3p, hsa-miR-6733-5p, hsa-miR-146a-5p, hsa-miR-4711-5p, hsa-miR-4294, hsa-miR-4474-3p, hsa-miR-6512-3p, hsa-miR-3614-5p, hsa-miR-142-5p, hsa-miR-365a-5p, hsa-miR-3184-3p, hsa-miR-371b-5p, hsa-miR-7843-3p, hsa-miR-3135b, hsa-miR-6867-3p, hsa-miR-3133, hsa-miR-3173-3p, hsa-miR-761,
hsa-miR-6500-3p, hsa-miR-524-5p, hsa-miR-6731-3p, hsa-miR-143-5p, hsa-miR-4659b-5p, hsa-miR-4507, hsa-miR-6808-5p, hsa-miR-432-3p, hsa-miR-5585-3p, hsa-miR-4525, hsa-miR-7-1-3p, hsa-miR-4653-5p, hsa-miR-6843-3p, hsa-miR-4690-5p, hsa-miR-550a-3p, hsa-miR-6882-3p, hsa-miR-6847-3p, hsa-miR-4433b-5p, hsa-miR-520f-3p, hsa-miR-133a-5p, hsa-miR-4302, hsa-miR-6832-5p, hsa-miR-4733-5p, hsa-miR-193b-5p, hsa-miR-769-5p,
hsa-miR-6790-3p, hsa-miR-561-5p, hsa-miR-2116-3p, hsa-miR-222-3p, hsa-miR-20b-3p, hsa-miR-6838-5p, hsa-miR-1303, hsa-miR-6513-5p, hsa-miR-6883-3p, hsa-miR-5003-5p, hsa-miR-5695, hsa-miR-6792-3p, hsa-miR-4685-3p, hsa-miR-556-5p, hsa-miR-204-3p, hsa-miR-4723-5p, hsa-miR-6502-3p, hsa-miR-6079, hsa-miR-3922-5p, hsa-miR-7-5p, hsa-miR-302f, hsa-miR-219b-3p, hsa-miR-934, hsa-miR-2276-3p, hsa-miR-4757-5p,
hsa-miR-6842-5p, hsa-miR-1252-5p, hsa-miR-6799-5p, hsa-miR-8062, hsa-miR-151b, hsa-miR-23b-5p, hsa-miR-6811-5p, hsa-miR-1913, hsa-miR-6809-3p, hsa-miR-1292-3p, hsa-miR-2681-5p, hsa-miR-125a-3p, hsa-miR-181a-5p, hsa-miR-6734-3p, hsa-miR-6750-3p, hsa-miR-6764-5p, hsa-miR-1275, hsa-miR-1322, hsa-miR-93-5p, hsa-miR-5009-3p, hsa-miR-587, hsa-miR-650, hsa-miR-487b-5p, hsa-miR-541-3p, hsa-miR-7851-3p,
hsa-miR-4423-5p, hsa-miR-4668-3p, hsa-miR-1270, hsa-miR-1343-3p, hsa-miR-6751-3p, hsa-let-7a-5p, hsa-miR-765, hsa-miR-493-3p, hsa-miR-125b-5p, hsa-miR-4677-3p, hsa-miR-4767, hsa-miR-8073, hsa-miR-330-3p, hsa-miR-6800-5p, hsa-miR-6804-3p, hsa-miR-6724-5p, hsa-miR-149-5p, hsa-miR-6771-5p, hsa-miR-8084, hsa-miR-29b-1-5p, hsa-miR-3160-3p, hsa-miR-92b-3p, hsa-miR-30e-5p, hsa-miR-93-3p, hsa-miR-3130-3p,
hsa-miR-1236-3p, hsa-miR-7152-5p, hsa-miR-4448, hsa-miR-637, hsa-miR-4289, hsa-miR-6880-5p, hsa-miR-6865-5p, hsa-miR-6852-5p, hsa-miR-3689c, hsa-miR-1307-3p, hsa-miR-214-3p, hsa-miR-6085, hsa-miR-7109-5p, hsa-miR-1257, hsa-miR-5186, hsa-miR-6804-5p, hsa-miR-6737-5p, hsa-miR-6759-5p, hsa-miR-552-5p, hsa-miR-3617-5p, hsa-miR-4646-3p, hsa-miR-6511b-5p, hsa-miR-129-5p, hsa-miR-6073, hsa-miR-4659b-3p,
hsa-miR-744-3p, hsa-miR-4524b-3p, hsa-miR-6882-5p, hsa-miR-134-5p, hsa-miR-6834-5p, hsa-miR-4514, hsa-miR-663b, hsa-miR-7150, hsa-miR-3612, hsa-miR-186-5p, hsa-miR-1245b-5p, hsa-miR-4652-5p, hsa-miR-5007-5p, hsa-miR-1180-5p, hsa-miR-6783-5p, hsa-miR-4707-3p, hsa-miR-105-5p, hsa-let-7i-5p, hsa-miR-4693-5p, hsa-miR-214-5p, hsa-miR-6089, hsa-miR-1267, hsa-miR-504-5p, hsa-miR-8066, hsa-miR-18a-5p,
hsa-miR-5701, hsa-miR-4747-3p, hsa-miR-19b-3p, hsa-miR-4797-5p, hsa-miR-6501-5p, hsa-miR-3132, hsa-miR-107, hsa-miR-4458, hsa-miR-6506-5p, hsa-miR-3943, hsa-miR-6769a-3p, hsa-miR-4307, hsa-miR-211-3p, hsa-miR-541-5p, hsa-miR-6798-5p, hsa-miR-4438, hsa-miR-212-5p, hsa-miR-6860, hsa-miR-4732-5p, hsa-miR-1914-5p, hsa-miR-1207-3p, hsa-miR-3665, hsa-miR-4524b-5p, hsa-miR-6720-3p, hsa-miR-33b-3p,
hsa-miR-4740-3p, hsa-miR-3151-5p, hsa-miR-5572, hsa-miR-1200, hsa-miR-1295b-5p, hsa-miR-3192-5p, hsa-miR-3129-5p, hsa-miR-340-3p, hsa-miR-4673, hsa-miR-1343-5p, hsa-miR-4324, hsa-miR-519c-3p, hsa-miR-9500, hsa-miR-3184-5p, hsa-miR-194-3p, hsa-miR-34a-5p, hsa-miR-6817-5p, hsa-miR-1295a, hsa-miR-1227-3p, hsa-miR-3142, hsa-miR-4801, hsa-miR-6780a-5p, hsa-miR-106b-3p, hsa-miR-4665-5p, hsa-miR-4477a,
hsa-miR-5196-5p, hsa-miR-548aj-3p, hsa-miR-30c-1-3p, hsa-miR-1296-5p, hsa-miR-4756-3p, hsa-miR-383-5p, hsa-miR-7156-3p, hsa-miR-3664-5p, hsa-miR-3921, hsa-miR-5590-3p, hsa-miR-452-3p, hsa-miR-3156-5p, hsa-miR-6748-5p, hsa-miR-6732-3p, hsa-miR-877-5p, hsa-miR-604, hsa-miR-6768-5p, hsa-miR-4524a-3p, hsa-miR-3646, hsa-miR-8055, hsa-miR-4719, hsa-miR-6791-3p, hsa-miR-6752-3p, hsa-miR-326, hsa-miR-3674,
hsa-miR-4320, hsa-miR-122-5p, hsa-miR-148b-3p, hsa-miR-25-3p, hsa-miR-7847-3p, hsa-miR-215-3p, hsa-miR-520c-3p, hsa-miR-6893-5p, hsa-miR-5681b, hsa-miR-6887-5p, hsa-miR-127-5p, hsa-miR-570-3p, hsa-miR-616-5p, hsa-miR-5006-3p, hsa-miR-3074-5p, hsa-miR-1290, hsa-miR-5683, hsa-miR-30b-3p, hsa-miR-1272, hsa-miR-23c, hsa-miR-648, hsa-miR-7111-3p, hsa-miR-18b-5p, hsa-miR-4464, hsa-miR-3126-5p,
hsa-miR-1224-3p, hsa-miR-1245b-3p, hsa-miR-3180-5p, hsa-miR-125b-2-3p, hsa-miR-3156-3p, hsa-miR-520g-3p, hsa-miR-4664-5p, hsa-miR-371b-3p, hsa-miR-6127, hsa-miR-4716-5p, hsa-miR-1304-5p, hsa-miR-2276-5p, hsa-miR-5571-5p, hsa-miR-5011-5p, hsa-miR-1185-1-3p, hsa-miR-500a-3p, hsa-miR-4460, hsa-miR-596, hsa-miR-26a-2-3p, hsa-miR-658, hsa-miR-8085, hsa-miR-6890-3p, hsa-miR-670-5p, hsa-miR-593-5p, hsa-miR-99a-5p,
hsa-miR-2467-3p, hsa-miR-7153-5p, hsa-miR-377-3p, hsa-miR-4760-3p, hsa-miR-3175, hsa-miR-6835-3p, hsa-miR-372-3p, hsa-miR-6504-3p, hsa-miR-6844, hsa-miR-216b-5p, hsa-miR-331-3p, hsa-miR-3942-3p, hsa-miR-548av-5p, hsa-miR-5698, hsa-miR-424-5p, hsa-miR-6813-5p, hsa-miR-4680-5p, hsa-miR-4531, hsa-miR-513c-3p, hsa-miR-1301-3p, hsa-miR-6513-3p, hsa-miR-4282, hsa-miR-208b-5p, hsa-miR-6857-5p, hsa-miR-3606-3p,
hsa-miR-4726-5p, hsa-miR-1185-2-3p, hsa-miR-203b-5p, hsa-miR-30a-5p, hsa-miR-4481, hsa-miR-27b-3p, hsa-miR-944, hsa-miR-4698, hsa-miR-577, hsa-miR-593-3p, hsa-miR-4772-3p, hsa-miR-5584-5p, hsa-miR-30b-5p, hsa-miR-3680-5p, hsa-miR-33a-3p, hsa-miR-193a-3p, hsa-miR-4733-3p, hsa-miR-378g, hsa-miR-384, hsa-miR-939-3p, hsa-miR-29a-3p, hsa-miR-8071, hsa-miR-5196-3p, hsa-miR-1226-5p, hsa-miR-6796-3p,
hsa-miR-4685-5p, hsa-miR-924, hsa-miR-377-5p, hsa-miR-6873-3p, hsa-miR-3714, hsa-miR-4694-3p, hsa-miR-34b-3p, hsa-let-7c-5p, hsa-miR-5002-5p, hsa-miR-6779-5p, hsa-miR-219a-2-3p, hsa-miR-3926, hsa-miR-6754-3p, hsa-miR-1276, hsa-miR-520b-3p, hsa-miR-449b-3p, hsa-miR-3122, hsa-miR-4528, hsa-miR-4700-3p, hsa-miR-4689, hsa-miR-345-5p, hsa-miR-146b-5p, hsa-miR-589-5p, hsa-miR-651-3p, hsa-miR-4539,
hsa-miR-26a-1-3p, hsa-miR-613, hsa-miR-3123, hsa-miR-1266-3p, hsa-miR-558, hsa-miR-1288-5p, hsa-miR-633, hsa-miR-5010-5p, hsa-miR-205-3p, hsa-miR-331-5p, hsa-miR-4301, hsa-miR-6817-3p, hsa-miR-6747-5p, hsa-miR-92a-2-5p, hsa-miR-4478, hsa-miR-96-5p, hsa-miR-2110, hsa-miR-4726-3p, hsa-miR-4639-3p, hsa-miR-591, hsa-miR-4271, hsa-miR-7158-5p, hsa-miR-218-5p, hsa-miR-3144-5p, hsa-miR-4489,
hsa-miR-4755-3p, hsa-miR-3161, hsa-miR-6879-3p, hsa-miR-548l, hsa-miR-6810-3p, hsa-miR-3148, hsa-miR-7106-5p, hsa-miR-6851-5p, hsa-miR-15a-3p, hsa-miR-1224-5p, hsa-miR-379-5p, hsa-miR-199b-3p, hsa-miR-6895-3p, hsa-miR-4654, hsa-miR-4433a-3p, hsa-miR-219a-1-3p, hsa-miR-645, hsa-miR-1912-3p, hsa-miR-4475, hsa-miR-6746-5p, hsa-miR-30c-5p, hsa-miR-892b, hsa-miR-3685, hsa-miR-193b-3p, hsa-miR-548x-3p,
hsa-miR-802, hsa-miR-718, hsa-miR-5583-3p, hsa-miR-6856-5p, hsa-miR-519e-3p, hsa-miR-4421, hsa-miR-7704, hsa-miR-3143, hsa-miR-342-3p, hsa-miR-874-3p, hsa-miR-6511b-3p, hsa-miR-3140-5p, hsa-miR-624-5p, hsa-miR-4516, hsa-miR-4509, hsa-miR-515-3p, hsa-miR-106a-3p, hsa-miR-29b-3p, hsa-let-7e-5p, hsa-miR-510-3p, hsa-miR-4784, hsa-miR-3064-3p, hsa-miR-6511a-3p, hsa-miR-4473, hsa-miR-2467-5p,
hsa-miR-5189-5p, hsa-miR-767-5p, hsa-miR-4715-3p, hsa-miR-612, hsa-miR-1294, hsa-let-7f-2-3p, hsa-miR-548g-3p, hsa-miR-3975, hsa-miR-374b-5p, hsa-miR-26b-5p, hsa-miR-1306-5p, hsa-miR-513b-5p, hsa-miR-6793-3p, hsa-miR-6865-3p, hsa-miR-490-3p, hsa-miR-181c-5p, hsa-miR-6740-5p, hsa-miR-126-5p, hsa-miR-4743-5p, hsa-miR-520e-3p, hsa-miR-4270, hsa-miR-5689, hsa-miR-638, hsa-miR-6129, hsa-miR-6778-5p,
hsa-miR-647, hsa-miR-4789-5p, hsa-miR-6885-5p, hsa-miR-6840-3p, hsa-miR-4774-5p, hsa-miR-185-5p, hsa-miR-759, hsa-miR-2114-5p, hsa-miR-6889-5p, hsa-miR-6891-5p, hsa-miR-4778-5p, hsa-miR-623, hsa-miR-452-5p, hsa-miR-296-5p, hsa-miR-1-3p, hsa-miR-10a-5p, hsa-miR-592, hsa-miR-6855-5p, hsa-miR-7162-3p, hsa-miR-4773, hsa-miR-320d, hsa-miR-1207-5p, hsa-miR-4723-3p, hsa-miR-548am-3p, hsa-miR-1305,
hsa-miR-423-5p, hsa-miR-6769b-5p, hsa-miR-3140-3p, hsa-miR-549a-3p, hsa-miR-3127-5p, hsa-miR-329-5p, hsa-miR-382-5p, hsa-miR-6507-3p, hsa-miR-6871-5p, hsa-miR-6727-5p, hsa-miR-1185-5p, hsa-miR-513a-5p, hsa-miR-3662, hsa-miR-320b, hsa-miR-4465, hsa-miR-6515-5p, hsa-miR-125a-5p, hsa-miR-3613-3p, hsa-miR-32-3p, hsa-miR-6801-3p, hsa-miR-4451, hsa-miR-6859-5p, hsa-miR-4722-5p, hsa-miR-5702, hsa-miR-4505,
hsa-miR-3153, hsa-miR-664b-3p, hsa-miR-224-5p, hsa-miR-22-5p, hsa-miR-3927-3p, hsa-miR-7112-3p, hsa-miR-34c-3p, hsa-miR-5700, hsa-miR-4708-3p, hsa-miR-4662a-5p, hsa-miR-519d-3p, hsa-miR-4259, hsa-miR-6891-3p, hsa-miR-495-5p, hsa-miR-4286, hsa-miR-7159-3p, hsa-miR-194-5p, hsa-miR-448, hsa-miR-3935, hsa-miR-646, hsa-miR-4663, hsa-miR-597-3p, hsa-miR-451a, hsa-miR-6744-3p, hsa-miR-5588-3p,
hsa-miR-548ae-3p, hsa-miR-150-5p, hsa-miR-221-5p, hsa-miR-7113-3p, hsa-miR-589-3p, hsa-miR-4436b-3p, hsa-miR-576-3p, hsa-miR-4635, hsa-miR-4659a-5p, hsa-miR-20a-5p, hsa-miR-6872-3p, hsa-miR-152-3p, hsa-miR-4779, hsa-miR-362-5p, hsa-miR-6789-3p, hsa-miR-6875-5p, hsa-miR-3609, hsa-miR-3679-3p, hsa-miR-5591-3p, hsa-miR-520d-3p, hsa-miR-4802-3p, hsa-miR-640, hsa-miR-548s, hsa-miR-486-5p, hsa-miR-4742-5p,
hsa-miR-6785-5p, hsa-miR-6828-5p, hsa-miR-24-3p, hsa-miR-3670, hsa-miR-500b-5p, hsa-miR-8485, hsa-miR-4487, hsa-miR-23b-3p, hsa-miR-195-5p, hsa-miR-4642, hsa-miR-1258, hsa-miR-3065-5p, hsa-miR-4316, hsa-miR-197-3p, hsa-miR-625-5p, hsa-miR-3941, hsa-miR-551b-5p, hsa-miR-6752-5p, hsa-miR-548au-3p, hsa-miR-6852-3p, hsa-miR-5047, hsa-miR-1229-3p, hsa-let-7f-1-3p, hsa-miR-2113, hsa-miR-6777-5p,
hsa-miR-6773-3p, hsa-miR-6894-5p, hsa-miR-3188, hsa-miR-6850-3p, hsa-miR-6794-5p, hsa-miR-484, hsa-miR-599, hsa-miR-3174, hsa-let-7b-3p, hsa-miR-877-3p, hsa-miR-198, hsa-miR-497-5p, hsa-miR-3147, hsa-miR-30a-3p, hsa-miR-597-5p, hsa-miR-575, hsa-miR-4676-5p, hsa-miR-340-5p, hsa-miR-124-5p, hsa-miR-4430, hsa-miR-130a-5p, hsa-miR-7161-5p, hsa-miR-3189-3p, hsa-miR-4447, hsa-miR-3675-3p,
hsa-miR-760, hsa-miR-130b-3p, hsa-miR-376b-3p, hsa-miR-1273h-5p, hsa-miR-6849-3p, hsa-miR-1260b, hsa-miR-3916, hsa-miR-6084, hsa-miR-155-3p, hsa-miR-1250-3p, hsa-miR-3120-3p, hsa-miR-5690, hsa-miR-627-5p, hsa-miR-6862-3p, hsa-miR-183-5p, hsa-miR-4705, hsa-miR-3202, hsa-miR-4735-5p, hsa-miR-4278, hsa-miR-1247-3p, hsa-miR-6819-5p, hsa-miR-128-3p, hsa-miR-6794-3p, hsa-miR-6758-3p, hsa-miR-423-3p,
hsa-miR-3622a-5p, hsa-miR-4684-5p, hsa-miR-106b-5p, hsa-miR-4709-5p, hsa-miR-661, hsa-miR-5687, hsa-miR-564, hsa-miR-450a-1-3p, hsa-miR-4676-3p, hsa-miR-653-5p, hsa-miR-4661-3p, hsa-miR-4679, hsa-miR-7151-3p, hsa-miR-450b-3p, hsa-miR-302b-3p, hsa-miR-148a-3p, hsa-miR-6508-3p, hsa-miR-552-3p, hsa-miR-6837-5p, hsa-miR-6806-3p, hsa-miR-7844-5p, hsa-miR-298, hsa-miR-3671, hsa-miR-504-3p, hsa-let-7g-5p,
hsa-miR-4468, hsa-miR-6845-3p, hsa-miR-1227-5p, hsa-miR-5100, hsa-miR-7114-3p, hsa-miR-6825-3p, hsa-miR-4500, hsa-miR-4303, hsa-miR-1323, hsa-miR-28-5p, hsa-miR-6734-5p, hsa-miR-520d-5p, hsa-miR-6165, hsa-miR-609, hsa-miR-7110-5p, hsa-miR-4640-5p, hsa-miR-520a-3p, hsa-miR-6803-5p, hsa-miR-197-5p, hsa-miR-4298, hsa-miR-3118, hsa-miR-548aq-3p, hsa-miR-671-3p, hsa-miR-4287, hsa-miR-302b-5p,
hsa-miR-4297, hsa-miR-466, hsa-miR-375-3p, hsa-miR-3613-5p, hsa-miR-3131, hsa-miR-887-5p, hsa-miR-1302, hsa-miR-942-5p, hsa-miR-6802-3p, hsa-miR-3529-5p, hsa-miR-378a-5p, hsa-miR-200c-3p, hsa-miR-320a-3p, hsa-miR-8063, hsa-miR-5006-5p, hsa-miR-4713-5p, hsa-miR-335-3p, hsa-miR-16-5p, hsa-miR-6811-3p, hsa-miR-4472, hsa-miR-1205, hsa-miR-203b-3p, hsa-miR-222-5p, hsa-miR-6757-5p, hsa-miR-1265,
hsa-miR-4533, hsa-miR-4666a-3p, hsa-miR-4701-5p, hsa-miR-766-3p, hsa-miR-3663-3p, hsa-miR-4646-5p, hsa-miR-620, hsa-miR-513b-3p, hsa-miR-3652, hsa-miR-4429, hsa-miR-4746-3p, hsa-miR-122b-5p, hsa-miR-7977, hsa-miR-583, hsa-miR-141-3p, hsa-miR-381-3p, hsa-miR-6741-3p, hsa-miR-4659a-3p, hsa-miR-4699-5p, hsa-miR-6509-5p, hsa-miR-6072, hsa-miR-92a-3p, hsa-miR-3909, hsa-miR-29b-2-5p, hsa-miR-8082,
hsa-miR-3160-5p, hsa-miR-3605-5p, hsa-miR-3617-3p, hsa-miR-6829-3p, hsa-miR-139-5p, hsa-miR-4735-3p, hsa-miR-4424, hsa-miR-4427, hsa-miR-5703, hsa-miR-511-3p, hsa-miR-98-5p, hsa-miR-378a-3p, hsa-miR-539-5p, hsa-miR-6787-3p, hsa-miR-153-5p, hsa-miR-5589-5p, hsa-miR-365a-3p, hsa-miR-4446-3p, hsa-miR-2116-5p, hsa-miR-1199-5p, hsa-miR-4747-5p, hsa-miR-548k, hsa-miR-605-5p, hsa-miR-6776-5p, hsa-miR-10b-5p,
hsa-miR-155-5p, hsa-miR-2278, hsa-miR-4311, hsa-miR-544a, hsa-miR-769-3p, hsa-miR-23a-5p, hsa-miR-6885-3p, hsa-miR-34a-3p, hsa-miR-3976, hsa-miR-4526, hsa-miR-758-3p, hsa-miR-429, hsa-miR-4709-3p, hsa-miR-4671-3p, hsa-miR-548an, hsa-miR-378c, hsa-miR-15a-5p, hsa-miR-1228-3p, hsa-miR-4258, hsa-miR-302a-5p, hsa-miR-4428, hsa-miR-1249-5p, hsa-miR-6884-5p, hsa-miR-603, hsa-miR-7705,
hsa-miR-7155-5p, hsa-miR-548az-5p, hsa-miR-6848-3p, hsa-miR-17-5p, hsa-miR-30e-3p, hsa-miR-708-5p, hsa-miR-6124, hsa-miR-3977, hsa-miR-3124-3p, hsa-miR-34b-5p, hsa-miR-4722-3p, hsa-miR-5787, hsa-miR-5579-5p, hsa-miR-383-3p, hsa-miR-212-3p, hsa-miR-4649-3p, hsa-miR-888-3p, hsa-miR-4296, hsa-miR-6083, hsa-miR-128-1-5p, hsa-miR-4330, hsa-miR-6832-3p, hsa-miR-511-5p, hsa-miR-329-3p, hsa-miR-6086,
hsa-miR-514b-5p, hsa-miR-6825-5p, hsa-miR-6837-3p, hsa-miR-208a-5p, hsa-miR-323a-5p, hsa-miR-519b-3p, hsa-miR-1228-5p, hsa-miR-4265, hsa-miR-485-5p, hsa-miR-525-5p, hsa-miR-4295, hsa-miR-619-5p, hsa-miR-3689b-3p, hsa-miR-3120-5p, hsa-miR-138-2-3p, hsa-miR-4524a-5p, hsa-miR-4482-3p, hsa-miR-4452, hsa-miR-548c-3p, hsa-miR-5691, hsa-miR-3925-5p, hsa-miR-221-3p, hsa-miR-6847-5p, hsa-miR-3658, hsa-miR-142-3p,
hsa-miR-766-5p, hsa-miR-6888-5p, hsa-miR-6754-5p, hsa-miR-671-5p, hsa-miR-520a-5p, hsa-miR-4739, hsa-miR-4731-3p, hsa-miR-373-5p, hsa-miR-6739-3p, hsa-miR-6769a-5p, hsa-miR-1248, hsa-miR-6795-5p, hsa-miR-607, hsa-miR-6736-3p, hsa-miR-3164, hsa-miR-526b-3p, hsa-miR-1271-5p, hsa-miR-7-2-3p, hsa-miR-8068, hsa-miR-3187-3p, hsa-miR-1277-5p, hsa-miR-548ah-3p, hsa-miR-203a-3p, hsa-miR-7156-5p, hsa-miR-619-3p,
hsa-miR-6078, hsa-miR-6516-3p, hsa-miR-627-3p, hsa-miR-6830-3p, hsa-miR-2355-5p, hsa-miR-3678-3p, hsa-miR-1245a, hsa-miR-320c, hsa-miR-3150b-3p, hsa-miR-5586-3p, hsa-miR-4803, hsa-miR-6810-5p, hsa-miR-4644, hsa-miR-3937, hsa-miR-376a-3p, hsa-miR-660-3p, hsa-miR-130a-3p, hsa-miR-196a-5p, hsa-miR-4434, hsa-miR-3121-3p, hsa-miR-6767-3p, hsa-miR-4276, hsa-miR-205-5p, hsa-miR-3929, hsa-miR-6820-3p,
hsa-miR-500b-3p, hsa-miR-5010-3p, hsa-miR-1204, hsa-miR-6818-3p, hsa-miR-4999-3p, hsa-miR-301b-3p, hsa-miR-3666, hsa-miR-3675-5p, hsa-miR-6870-5p, hsa-miR-330-5p, hsa-miR-6801-5p, hsa-miR-4494, hsa-miR-30d-5p, hsa-miR-3660, hsa-miR-571, hsa-miR-1266-5p, hsa-miR-3689d, hsa-miR-6831-5p, hsa-miR-5582-5p, hsa-miR-4736, hsa-miR-654-3p, hsa-miR-4775, hsa-miR-324-5p, hsa-miR-6510-5p, hsa-miR-4724-3p,
hsa-miR-6875-3p, hsa-miR-3934-3p, hsa-miR-5692a, hsa-miR-888-5p, hsa-miR-1233-3p, hsa-miR-151a-5p, hsa-miR-185-3p, hsa-miR-4476, hsa-miR-6736-5p, hsa-miR-5699-3p, hsa-miR-3919, hsa-miR-3918, hsa-miR-4260, hsa-miR-483-3p, hsa-miR-615-3p, hsa-miR-3178, hsa-miR-5197-3p, hsa-miR-3691-3p, hsa-miR-302d-5p, hsa-miR-23a-3p, hsa-miR-186-3p, hsa-miR-744-5p, hsa-miR-4701-3p, hsa-miR-503-5p, hsa-miR-6134,
hsa-miR-98-3p, hsa-miR-1915-3p, hsa-miR-4712-3p, hsa-miR-190a-3p, hsa-miR-6760-5p, hsa-miR-764, hsa-miR-6822-5p, hsa-miR-29c-3p, hsa-miR-372-5p, hsa-miR-508-5p, hsa-miR-6514-3p, hsa-miR-4637, hsa-miR-601, hsa-miR-6749-3p, hsa-miR-579-3p, hsa-miR-548v, hsa-miR-4745-5p, hsa-miR-454-3p, hsa-miR-192-5p, hsa-miR-3529-3p, hsa-miR-450a-2-3p, hsa-miR-4482-5p, hsa-miR-6715b-5p, hsa-miR-4781-3p, hsa-miR-1278,
hsa-miR-3183, hsa-miR-4796-3p, hsa-miR-4273, hsa-miR-5681a, hsa-miR-652-3p, hsa-miR-19a-3p, hsa-miR-3139, hsa-miR-4713-3p, hsa-miR-4778-3p, hsa-miR-4501, hsa-miR-940, hsa-miR-216b-3p, hsa-miR-1253, hsa-miR-3664-3p, hsa-miR-3940-5p, hsa-miR-6788-5p, hsa-miR-4768-3p, hsa-miR-548n, hsa-miR-25-5p, hsa-miR-1285-5p, hsa-miR-6858-5p, hsa-miR-6765-3p, hsa-miR-32-5p, hsa-miR-4283, hsa-miR-520h,
hsa-miR-4762-5p, hsa-miR-412-3p, hsa-let-7b-5p, hsa-miR-600, hsa-miR-1262, hsa-miR-512-3p, hsa-miR-6128, hsa-miR-1260a, hsa-miR-6732-5p, hsa-miR-3130-5p, hsa-miR-6133, hsa-miR-641
